microRNA set: cardiac Troponin complex (GO:1990584)
Species: Homo sapiens
Database: miEAA, GO Annotations indirect mature

microRNAs (12):
hsa-miR-513c-3p, hsa-miR-4732-5p, hsa-miR-335-5p, hsa-miR-513a-3p, hsa-miR-3137, hsa-miR-3686, hsa-miR-20b-3p, hsa-miR-6832-5p, hsa-miR-3606-3p, hsa-miR-4652-3p, hsa-miR-4743-3p, hsa-miR-375-3p
